Organism: Macaca mulatta
Source: Gene Ontology annotations
Aspect: biological process
Evidence codes: IEA electronic annotation; ISS sequence or structural similarity

Genes annotated directly (4):
- HPN (hepsin): involved in, ISS; IEA
- MDK (midkine): involved in, IEA
- PTN (pleiotrophin): involved in, IEA
- TNFAIP3 (TNF alpha induced protein 3): involved in, IEA

GO term: positive regulation of hepatocyte proliferation
Any process that activates or increases the frequency, rate or extent of hepatocyte proliferation.
Identifier: GO:2000347
Parent terms: is a positive regulation of epithelial cell proliferation; is a regulation of hepatocyte proliferation
Regulates: positively regulates hepatocyte proliferation
